Compound: WAY-341700
Species: Homo sapiens
Database: Probes & Drugs

Targets (7):
- ALDH1A1 (aldehyde dehydrogenase 1 family member A1): biochemical pActivity 4.6
- CYP1A2 (cytochrome P450 family 1 subfamily A member 2): biochemical pActivity 4.85
- CYP2C19 (cytochrome P450 family 2 subfamily C member 19): biochemical pActivity 5.6
- CYP2C9 (cytochrome P450 family 2 subfamily C member 9): biochemical pActivity 5.2
- CYP2D6 (cytochrome P450 family 2 subfamily D member 6 (gene/pseudogene)): biochemical pActivity 5.2
- CYP3A4 (cytochrome P450 family 3 subfamily A member 4): biochemical pActivity 5.7
- RORC (RAR related orphan receptor C): biochemical pActivity 4.7
